# immunodeficiency 122

Organism: Xenopus laevis
Source: Alliance of Genome Resources disease annotations
Evidence codes: IEA electronic annotation

A T cell, B cell, and NK cell deficiency that is characterized by early-infantile onset of recurrent viral and bacterial infections of the respiratory tract and skin and that has material basis in homozygous mutation in the POLD3 gene on chromosome 11q13.

Associated genes (1):
- pold3.L (polymerase (DNA-directed), delta 3, accessory subunit L homeolog): implicated via orthology, IEA based on POLD3 (Hsa)

Identifier: DOID:0061088
Synonyms: IMD122; POLD3-RELATED DISORDER
Parent terms: is a autosomal recessive disease; is a T cell, B cell, and NK cell deficiency
